regulation of cyclin-dependent protein serine/threonine kinase activity
Candidozyma auris, Gene Ontology annotations

Any process that modulates the frequency, rate or extent of cyclin-dependent protein serine/threonine kinase activity.

Identifier: GO:0000079
Synonyms: regulation of CDK activity
Parent terms: is a regulation of protein serine/threonine kinase activity
Aspect: biological process
Evidence codes: IEA electronic annotation

Genes annotated directly: acts upstream of or within, IEA (11):
- B9J08_000029
- B9J08_000263
- B9J08_001126
- B9J08_002220
- B9J08_002614
- B9J08_002932
- B9J08_003390
- CJI97_000036
- CJI97_001480
- CJI97_002668
- CJI97_003465
